Organism: Mus musculus (genes given as human orthologs)
Source: ChEA3, literature ChIP-seq library
Content: genes bound by the factor in one published ChIP-seq study

Putative targets (1202):
TMEM59, ESYT1, NCF4, EEF1G, H2AC7, ASF1B, ISCA1, SEC23B, ETF1, FCGR2B, PRKCSH, IFI30, GATM, H1-3, TSLIG1, POU2AF1, CRLF3, TSSC4, RNFT2, NFATC2, ACTB, TOMM34, APBB1IP, AEBP2, ABCC1,
MS4A1, TNNI2, MUTYH, ITGA4, PDE4B, TAPBPL, NUDT21, NUTM1, PTBP3, PLEKHA1, WBP11, PSEN1, ARHGAP25, NDUFA10, SYNE2, KYNU, NEDD4, CNOT2, MFSD2A, UBXN11, IMP4, MBOAT7, TLNRD1, TSEN54, CD86,
RPL41, SLC31A1, POGLUT2, LIMS1, NUBP1, ATP6V1D, CFAP20, RAB34, SPTLC2, PSMB8, ATG9B, CLPP, RNF44, APCS, PLEKHA2, RNF31, IER2, ELF1, SLC30A5, MAPKAPK2, XDH, CD53, OASL, SESN2, ASTL,
TRIM28, SRF, KLHL28, MDH1, CD180, TRIP4, BRPF1, ABCF2, INPP5E, BCAP31, LPIN3, SRGAP2, E4F1, H3C4, KREMEN2, CBL, HNRNPF, CNOT6L, TPP2, DNAJC10, ATXN7L1, CHST12, RPS5, MAZ, CASP8,
AP3M2, EML5, SEM1, FHIT, H2AC6, TESK2, ARRDC2, ELP3, KLF9, NFKB1, INTS7, CEP57, ANO6, LATS2, SPAG7, MOB1A, GPR108, SLC39A10, COMMD6, INPP5F, PRDX5, TXN2, RALB, TMED5, FLOT1,
RPS26, NMT1, HSPA13, RPL28, IPO11, TOR1AIP1, SIRT6, PIGN, TMTC2, TWF2, BLNK, NUP62, DCTN5, CD52, CHD1, SLC35F5, NCEH1, POLR2A, NACC1, BTK, HCLS1, DDX55, GPAA1, CD80, CAPN10,
INTS6, HMX2, H2AC21, TRIM39, ZFR, RNASE6, EEF1B2, TRMT2A, TUT4, CYP51A1, HEXIM1, FBXO33, PTEN, ETV1, FBXO38, H4C8, POLD4, P2RY12, MRPL52, AP2A1, ACIN1, TXNL4B, SNAPC5, BTRC, TIMM17B,
VRK3, C1QB, IRGC, DOK3, ACAP2, POP7, MTHFD2, ATP5MC1, PRKCD, PIK3R5, PIK3R2, HSPA1L, LRRC23, ZBTB32, TMEM208, SPIB, RPL8, NARF, DBP, CANX, PSMC1, FGF9, CPNE2, TMEM184C, PLP2,
JDP2, VCPIP1, FUS, PARS2, PEMT, CKS2, CCDC86, RHOBTB1, ABHD14A, LTB, PIGF, RABGGTA, NFAT5, GPR18, SPATA17, RIOK3, TPTE2, CANT1, BFSP2, HAAO, BNIP2, THOP1, LIMD2, PLPP4, SCAMP2,
SP2, ARHGEF6, OOSP1, DAPP1, BCL11A, HIP1R, SAMD8, GCC2, CRAT, KPNA4, STK11IP, NCF1, POC1B, MKNK2, ALDH6A1, SLPI, CD47, NDUFV1, RAB21, RAB1A, CLPX, CFL1, CSTF3, GEMIN7, RNF183,
CTSZ, PRKRIP1, EDN1, ZFP36, DNAJB9, XPO6, JTB, ARID5A, CLCN2, NAT2, ADAR, SAMD10, TOB2, ARL6IP5, HNRNPUL2, DCAF11, PLPP1, SFXN3, TMEM26, PGGHG, SET, MMP14, INHBA, H4C6, IRAG2,
AGPS, THUMPD3, PADI2, GSK3A, PQBP1, FCHO2, ERGIC2, MOSPD3, CDH17, ERCC6L, PRCC, REEP5, RASSF1, FCRL1, BSPRY, LSM2, PPP1R11, TUBB3, CS, PICALM, BCAT2, STOML1, CCDC102A, PML, HIF3A,
DOCK4, SASS6, TSEN34, TICAM2, P2RX4, SETMAR, DDIT3, PREPL, PHOSPHO2, ANXA6, VBP1, PRDX6, BIRC3, DNA2, GPX1, CUEDC2, TGFB1, GABARAP, TMEM129, BRAF, KCNMB4, EIF2B2, M6PR, LSP1, AIPL1,
EHD1, SLC45A4, ACP2, DARS2, RBM38, HSD17B12, LY96, KLF7, MYL11, MFAP3, PPT1, H2AC8, PDLIM2, MEF2D, TRAF3IP2, UBE2M, HDDC2, UTP14A, RNF24, ARHGAP27, NECAP1, CD82, IL4I1, ROCK2, TRPV2,
MRPL47, TTC23, WDR59, ST7L, TLR4, PF4, MTERF1, PPP2R5C, UBL5, NCF2, PCBP4, DERL1, DUS3L, NCOA4, NAGA, CABYR, SAMSN1, HMGN3, NFYA, SIN3A, SH3BP5, SMPD3, EZH1, DAZAP1, NDUFA13,
GIMAP6, STIM1, ZFX, ALDH18A1, SNAI1, STK4, EEF2K, MANBAL, CD37, UMPS, MAN2B2, TBC1D10B, ADGRL1, RNF13, ISG20L2, ID3, GUSB, SLC25A17, DARS1, MIS12, BCS1L, NR1H2, LYL1, PRX, TBC1D10C,
EMP3, NUP54, MTERF2, BOP1, GMPS, CASKIN2, SLC17A5, NRDC, S100A10, KAZALD1, CFP, CYBB, ELOC, FGD2, STAT3, CTSS, MOG, CCNG1, CCNI, RPS11, NDUFS2, GABPB2, KY, HACD3, KDM5A,
CAP1, SAMD4B, UNC13A, IRAK1BP1, PIGT, C12orf57, UFM1, PTPRJ, CASP1, TCAM1P, GBA2, CFB, PIK3AP1, ITSN1, CP, PPP1R16B, CNOT8, ZRANB1, CLASRP, GTPBP1, LCP1, GALNT4, TMEM38A, CYTH1, DMXL1,
NFIA, THAP6, CD2BP2, HDLBP, IRF2, HPS6, AP1S3, DHCR7, ELMO1, SPAG5, TYMP, INCENP, CNR2, MANBA, NDUFS1, CALCOCO1, ITPR3, HERPUD2, SRA1, NUCB2, GRK4, RAB11B, PRRG2, TTBK1, MREG,
EVI2A, DUSP6, DPEP2, ANTXR2, EBAG9, TTC1, ZBTB5, MEN1, PVT1, SYK, DGKA, PPM1B, SP1, ARHGAP1, CD40, H2AC13, EIF5B, POLE2, SNAP29, LALBA, FEM1A, PPM1M, SRP54, CSNK1G1, DNAJA1,
VRK1, NAA16, QRSL1, OTUB1, RORB, PARP11, ZNF276, RAF1, OPTN, RPL5, CAD, NINJ2, HEXIM2, EIF4EBP2, ANXA11, AKAP13, SLC37A2, MYG1, PTPRA, SLC15A3, HELLS, CEP95, GBP4, CAB39L, PPME1,
TADA3, TRIM25, BHLHE40, SF3B3, COX10, SLC25A25, PPP1CA, CENPA, EBP, TRIM8, ARMC5, H3C10, CAPG, TNPO3, RPS25, SFXN4, NFKBIA, SLC12A6, DHX33, SBDS, FBRS, RNF126, TOE1, SLC71A2, SLC41A1,
PTPN6, PLCG2, SEC14L1, GSTT2, TBX4, LIPE, MIB1, KAT7, H2BC8, BSDC1, TCERG1, H4C4, ARL4A, XRCC5, PPP1R10, PBXIP1, BCOR, H2AC15, WAS, PPP6C, HNRNPUL1, MMS19, ERICH1, ANKRD13A, SHISA5,
TRNT1, SLC9A2, LCP2, TRAF3IP3, BNIP3, SNX30, RPL10, RNF6, H2AC4, PA2G4, MLLT11, LAT2, OSBPL3, TLR9, BUB3, ARPP19, SNRK, LRRC28, IGSF9, SLC5A5, HIVEP1, MTMR4, POLM, MNT, PPIP5K2,
RMND5B, ADAT1, SKIL, PATJ, TJP1, SP100, KCTD12, POLR2H, ZFP90, ARHGDIA, KLHL8, TFB2M, RUSC1, GNA13, HIVEP3, ZNF385A, CCDC18, HMBOX1, BLK, GSK3B, PPP4C, NDUFS4, ALDOA, CREM, RAP2A,
FARSB, MAP3K12, ASS1, ALG12, RHOG, ATP6V0A1, GOLGB1, ATM, CD69, ARHGAP11A, WDR35, RAB2B, LYN, XRN2, USP54, LST1, ANKRD24, PREB, IREB2, KIF3B, NUDC, NCSTN, PTPA, PCMT1, MTHFD1L,
GIGYF2, USPL1, HIBCH, COL16A1, IBTK, NOP2, STAU1, CAPZA1, SLC25A19, ASH2L, ZC3H8, BRCA1, CARHSP1, AKAP10, NOP10, ATP7A, CNTRL, FBXO24, CD5, SAFB2, EXOC7, CYTIP, CDIPT, MTRF1, MEIG1,
SSH2, H2AC20, NEK11, PGAP3, RPL36A, ST3GAL1, PIAS1, ARL6IP1, CHMP2A, PCYT1A, ZDHHC3, SLC39A13, TTF1, TEX9, SPAG9, DNMT3A, TRIP10, MPDU1, SLC7A7, CTPS2, TSPAN32, METTL4, RIT2, ESCO1, TMEM143,
DGUOK, FOS, ATF5, INPP5D, NPAT, VPS16, SSBP4, COG8, NUDT15, MRPS16, UBE2S, ARMC7, ITPR2, TRIT1, ERP29, TRAF7, DUSP11, OSTF1, CREB3, CDC26, SLAMF9, ACAD9, DUSP2, SMG7, P2RY10,
GRIN2C, INTS5, PLD4, ACTR2, CXCL10, BST1, TNFAIP3, NAA30, HMGB1, ELK4, TSSK6, DCTN4, SUSD3, QDPR, KNL1, DMWD, GNAI3, LNX1, PLPBP, TTC9C, SH3BP1, COMMD5, HSF1, IL5RA, DRAM2,
ALDH1A2, ATAD1, CLTA, ATP5MG, ACBD5, CHEK2, MICU1, ICAM1, PSAT1, MADD, PPA2, RPL6, MRPS18B, IER3, ZC3H10, EMC4, GMFG, SETD1B, SPSB3, DENND5A, METTL27, GFI1B, SERPINI1, COG4, TRIM56,
SAMHD1, ERI1, NEDD8, DTL, DVL2, SENP2, OGG1, JUNB, CSDC2, DNAJB6, TMEM116, ABCB8, SNRPA, DDX23, AP1M1, RPS15A, CD84, MRPS18C, ST6GALNAC3, ZFP28, DNAJB7, ATXN3, AZI2, CTDNEP1, TBC1D20,
BIVM, UBE2Z, SMARCD2, NT5DC1, U2AF1L4, MYO1C, MALT1, GPD2, PIP4K2B, ANAPC4, DNAJC2, CLDND1, TMX1, RPL37, PLIN3, DDX5, OVCH2, PECAM1, SAFB, NDE1, PIK3R3, SEC23IP, FOXQ1, MOCS1, IFT122,
NME1, RPS19, ENTPD1, CITED2, RPL13A, LAPTM5, GAMT, TARS2, DUSP13B, SPATA2, HOXC10, ISG20, MAP3K8, PHIP, GMPR2, CIITA, PRRG4, CCNG2, NIF3L1, ALS2, TRMT1, SERINC5, KHDRBS1, ACOX3, H2BC21,
TUBB2B, TLR6, TRIM34, PTRH2, RSPH3, CHST11, MX2, EIF3J, PRR13, ARAP1, JOSD1, ADAMTS4, CLASP1, TBC1D1, CCL25, CD300LF, LRCH4, PHF23, ATF7, TMEM42, UFC1, EIF3K, ID2, LSG1, DBT,
VPS26A, NOXA1, IL1B, GCOM1, AAMP, IQCC, RALY, PLEK, RNF4, GTPBP4, CMTM3, ADGRG5, SH2D3C, SMARCA2, PRKD2, GSTO2, FYN, YIPF2, MBD4, GNG2, DOCK2, HSP90B1, CELF2, ASTE1, ZBTB3,
CASP9, KMT5C, TMSB4X, PRPF38B, EXOC2, DHX57, ST7, DNAJA2, IRF5, TLN1, CDADC1, MUS81, VGLL4, MCM7, GSTCD, RAB8B, CDC42SE1, UBQLN4, MDC1, POLA1, BCL9L, STX6, MEX3C, MAP4K1, FUCA1,
H3C8, DBI, PRPF6, ASXL1, TIMELESS, CBFB, PPP2R1A, CYP46A1, POLR3D, SH3GL1, SMARCAL1, TIMM9, CRELD2, PGAP6, NDFIP1, ITGAL, ARSK, HNRNPC, H3C2, H4C11, PAK2, PTPN2, CKAP4, ING4, USP53,
TXNDC9, RPS3, FGD3, RHOH, DTX1, OXSR1, DYNC2I2, C3, CCDC28B, F2RL1, L3MBTL3, RAB19, RAB25, COX7A1, H4C12, RCHY1, SSBP3, TACC3, HOXA1, DPP3, CHURC1, EVI2B, CCR7, CD72, ZC3HAV1,
PDCD10, RAB5A, B2M, ADPGK, GAS2, ARHGAP15, EIF4A1, SHC1, TMBIM6, CCDC50, H2BC15, TBL1X, RFX4, TREX1, PLSCR1, RACK1, DNAJC16, BICD2, CD79A, MEF2C, UBC, RAET1E, RBL2, SEMA6C, NFKBIE,
GATB, P4HB, IQCE, POU2F1, DOCK8, CBLN3, PI4KA, RIC8B, VPS37B, BCO2, RABGAP1L, ATP6V1A, BLZF1, TRIP13, ZNRD2, ZBTB39, YWHAG, CKS1B, FBXL12, PHF12, MX1, PSME2, SYF2, KDM2B, BCL2L14,
TNKS, PTPN18, DCPS, KCNE3, ARPC4, MVP, ZNF512B, RAD51AP1, PCNA, CPT1A, ADAMTS6, RNF133, SRRM1, MESD, RPL27A, TARBP2, PPFIBP2, PLAT, PSMC2, ARHGEF2, TFG, PPM1K, RCSD1, ARHGAP6, TPR,
PES1, HDAC3, CHAF1A, HLX, PHF11, LRRK1, TCIRG1, H2BC11, LILRB3, PPIL3, RFX7, TMEM67, UBAC2, YJU2, NOSIP, GRIK5, RPS14, WFDC5, PSAP, EXOSC7, EIF4A2, OGFOD1, DHX30, PSMD8, DYNLT2,
PARP8, GPR84, CCNT1, GOSR2, MSTO1, PSMA5, NBR1, DIDO1, RBBP4, APH1A, GIMAP5, SF3B1, DNAJC9, NUP43, USF1, NDUFB5, UVRAG, VKORC1L1, PPP1R3C, RANBP1, LPXN, ADPRH, PNRC2, GRAMD2B, TMEM50A,
UCP2, HMG20A, HAUS2, LRRC57, TYW1, TRAF1, RBM12B, RBBP9, TMT1A, TUT1, TSPAN14, KMO, DERL2, PRP4K, UBAP1, VAMP1, IRF9, FBXL9P, GMEB2, CLEC12A, ST3GAL2, VMP1, WDR43, SF1, FNBP4,
PYM1, SYNGR4, UBTD1, CD19, PTGR2, CASP8AP2, DOT1L, ANK3, DNAJC1, SH3TC1, NRM, ACKR2, KAT6B, GRAMD1A, COPA, CASP3, CRADD, ANKRD42, TRAPPC4, CASTOR3P, EIF3A, AIF1, GNB2, PHYH, TMEM33,
NIP7, FAH, H4C9, FANCC, ETV6, ITSN2, CDK9, NCKAP1L, PRPF4, MCM9, KMT2E, CEBPZ, RTN4IP1, KLHL26, HCST, WDR75, RPL18A, PIP5K1A, NUBP2, PDCD11, PNKD, CD68, CLDN10, DAZAP2, SLAMF6,
ENO2, RRAD, LAMTOR2, ZFP91, TUBA1C, DENND4B, H3C6, CTU1, ARIH1, LRP10, VPS53, BTC, SLC37A3, MBD6, NME7, AHSA1, POLR2G, HNRNPL, SCP2, DCLRE1C, KCNQ5, H2BC13, AP4M1, GRIPAP1, TMTC4,
CCR1, BNIP3L

Experiment (factor, PMID, method, cell type, species): SPI1 22096565 CHIPCHIP GCB MOUSE
